canonical NF-kappaB signal transduction
Rattus norvegicus, Gene Ontology annotations

An intracellular signaling cassette characterized by the I-kappaB-kinase (IKK)-dependent activation of NF-kappaB, also known as the canonical NF-kappaB signaling cascade. The cascade begins with activation of a trimeric IKK complex (consisting of catalytic kinase subunits IKKalpha and/or IKKbeta, and the regulatory scaffold protein NEMO) and ends with the regulation of transcription of target genes by NF-kappaB. In a resting state, NF-kappaB dimers are bound to I-kappaB proteins, sequestering NF-kappaB in the cytoplasm. Phosphorylation of I-kappaB targets I-kappaB for ubiquitination and proteasomal degradation, thus releasing the NF-kappaB dimers, which can translocate to the nucleus to bind DNA and regulate transcription. The canonical NF-kappaB pathway is mainly stimulated by proinflammatory cytokines such as IL-1beta, tumor necrosis factor (TNF)-alpha, antigen ligands, and toll-like receptors (TLRs).

Identifier: GO:0007249
Synonyms: canonical NF-kappaB signaling cascade; I-kappaB kinase/NF-kappaB cascade; I-kappaB kinase/NF-kappaB signal transduction; I-kappaB kinase/NF-kappaB signaling
Parent terms: is a intracellular signaling cassette
Child terms with annotated genes: I-kappaB phosphorylation (1)
Aspect: biological process
Evidence codes: IBA biological aspect of ancestor; IDA direct assay; IEA electronic annotation; IMP mutant phenotype; ISO sequence orthology; ISS sequence or structural similarity

Genes annotated directly (16):
- Tlr4 (toll-like receptor 4): involved in, IMP PMID:16651628; IEA
- Traf2 (Tnf receptor-associated factor 2): involved in, IMP PMID:10713108
- Irf1 (interferon regulatory factor 1): involved in, IMP PMID:15141302
- Crhr2 (corticotropin releasing hormone receptor 2): involved in, IMP PMID:19211730
- Tlr9 (toll-like receptor 9): involved in, IBA; IEA; ISO
- Nfkb1 (nuclear factor kappa B subunit 1): involved in, IBA; ISO
- Icam1 (intercellular adhesion molecule 1): involved in, IMP PMID:9062344
- Ikbkg (inhibitor of nuclear factor kappa B kinase regulatory subunit gamma): involved in, ISS; ISO
- Ikbkb (inhibitor of nuclear factor kappa B kinase subunit beta): involved in, IMP PMID:15939736; IEA; ISO
- Kras (KRAS proto-oncogene, GTPase): involved in, IMP PMID:14576830
- Itgb2 (integrin subunit beta 2): involved in, IMP PMID:9062344
- Tgfb1 (transforming growth factor, beta 1): involved in, IDA PMID:15781474
- Birc2 (baculoviral IAP repeat-containing 2): involved in, IEA
- Nlrc3 (NLR family, CARD domain containing 3): involved in, ISS; IEA; ISO
- Relb (RELB proto-oncogene, NF-kB subunit): involved in, IBA
- Tnfrsf8 (TNF receptor superfamily member 8): involved in, IMP PMID:8982082

Genes annotated directly: acts upstream of or within, ISO (5):
Blvra, Ift80, Lrrc25, Rassf2, Ugt1a1

Genes annotated directly: involved in, IEA; ISO (12):
Card11 Chuk Irak1 Irak2 Map3k7 Nfkb2 Nod2 Ripk1 Ripk2 Tab1 Tab2 Tlr7

Genes annotated directly: involved in, ISO (15):
- Bcl3 (BCL3, transcription coactivator)
- Npm1 (nucleophosmin 1)
- Trim8 (tripartite motif-containing 8)
- Ep300 (EP300 lysine acetyltransferase)
- Adam8 (ADAM metallopeptidase domain 8)
- Crebbp (CREB binding lysine acetyltransferase)
- Cd74 (CD74 molecule)
- Defb25 (defensin beta 25)
- Nfkbia (NFKB inhibitor alpha)
- Myo18a (myosin XVIIIa)
- Tab3 (TGF-beta activated kinase 1 (MAP3K7) binding protein 3)
- Rela (RELA proto-oncogene, NF-kB subunit)
- Traf6 (TNF receptor associated factor 6)
- Tradd (TNFRSF1A-associated via death domain)
- Mir146a (microRNA 146a)
